Organism: Rattus norvegicus
Source: miEAA, GO Annotations indirect mature

microRNAs (7):
rno-miR-1-3p, rno-miR-181a-5p, rno-miR-206-3p, rno-miR-29a-3p, rno-miR-320-3p, rno-miR-676, rno-miR-98-5p

microRNA set: negative regulation of release of cytochrome c from mitochondria (GO:0090201)
